trans-Golgi network membrane
Xenopus tropicalis, Gene Ontology annotations

The lipid bilayer surrounding any of the compartments that make up the trans-Golgi network.

Identifier: GO:0032588
Synonyms: trans Golgi network membrane
Parent terms: is a organelle membrane; part of trans-Golgi network
Aspect: cellular component
Evidence codes: IBA biological aspect of ancestor; IEA electronic annotation; ISS sequence or structural similarity

Genes annotated directly (1):
- atp7a (ATPase copper transporting alpha): located in, IEA

Genes annotated directly: located in, ISS (4):
lgr5, ndst1, slc30a5, slc30a6

Genes annotated directly: located in, IEA | is active in, IBA (5):
aftph, arfip1, arfip2, cabp7, caln1

Genes annotated directly: is active in, IBA (13):
asap1, baiap3, herpud2, pick1, scamp1, scamp3, scamp5, scamp5.2, slc66a2, slc66a2.2, slc9a8, tepsin, tmem79
